Compound: DNDI1417006
Species: Homo sapiens
Database: DGIdb

Targets (4):
- GMNN (geminin DNA replication inhibitor): DTC
- RAD54L (RAD54 like): DTC
- SMAD3 (SMAD family member 3): DTC
- RAD52 (RAD52 DNA repair protein): DTC
